Plasmodium DOXP reductoisomerase (Malaria DXR)
Therapeutic Target Database, successful target

Gene: Malaria DXR
Synonyms: IspC; DXR; DXP reductoisomerase; DOXP reductoisomerase; 2-C-Methyl-d-erythritol 4-phosphate synthase; 1-deoxyxylulose-5-phosphate reductoisomerase
Class: Short-chain dehydrogenases reductase
EC number: EC 1.1.1.267
Function: Catalyzes the NADP-dependent rearrangement and reduction of 1-deoxy-D-xylulose-5-phosphate (DXP) to 2-C-methyl-D-erythritol 4-phosphate (MEP).

Drugs by highest clinical status
Approved: Fosmidomycin (binder)
Phase 3: Fosclin (inhibitor)
